Organism: Mus musculus
Source: miEAA, GO Annotations indirect mature

microRNAs (5):
- mmu-miR-1192
- mmu-miR-146a-5p
- mmu-miR-26a-5p
- mmu-miR-324-3p
- mmu-miR-495-3p

microRNA set: chemorepulsion of dopaminergic neuron axon (GO:0036518)
